# Crus 1, granular layer

Organism: Mus musculus (genes given as human orthologs)
Source: Harmonizome dataset Allen Brain Atlas Adult Mouse Brain Tissue Gene Expression Profiles
Set type: tissue
Association: gene-tissue associations by differential expression of gene across tissues
Measurement: gene expression by in situ hybridization

High expression (1645):
IQGAP3, PPP1R10, ADAMTS12, GDNF, PTPN21, NFIA, PTPRB, LNX2, IGLON5, SUZ12, CRTAM, ASRGL1, FSHR, MYOG, ELAVL3, CPSF7, PRR29, RPS6KA1, NFATC4, KLHL30, PIN1, PRX, LRRC32, ETV4, LAMTOR1,
PMM2, PPP1R18, TCOF1, RBFA, MNAT1, MYL1, DCTN1, NHERF1, PLA2G2E, RUNDC3B, SSU72, SLC9A5, GPR20, POLR3GL, TMEM91, NUMBL, SEC14L2, OR51E1, ZNF846, GIT2, LIMD2, TFF1, TTC28, FKBP5, SIK2,
YTHDC1, HELZ, TPST2, ISY1-RAB43, DMRTC2, HEPACAM, THOC7, RGMA, CYBB, RBM20, MYBPC3, SAXO5, ALG3, NKAIN1, PPP1R15B, CABLES1, AHR, FERRY3, PTCHD3, TMEM174, MFAP5, PWWP2A, PIM1, AMER3, MID1IP1,
MROH9, THAP11, LALBA, COA5, FDXR, ZNF219, CCL3L3, ZBTB46, JMJD1C, CD300A, MAPK8IP1, RAB21, FCGR1A, MARCHF4, GPR21, PHF10, SH2D1B, CDH15, TMEM177, KRT84, MYOD1, GOLGA7B, NAV2, DUSP9, KATNB1,
HAS3, RGL3, CD37, WWC2, GPR137C, RPRD2, WNT3, DNAL4, FAM167A, OR6K2, ACTRT3, TREH, TMEM132A, PCCB, TYRP1, PDX1, ZP1, KLF3, TMEM266, RASAL3, ZNF717, TFAP2B, MTUS1, RCOR2, KAT6A,
TNC, MESP2, VPS37D, VMAC, SEPTIN2, CDH18, UBL7, PLXDC1, ANTXRL, POLR1B, ACTL9, CIRSR, ABL1, GPRC5C, FABP2, GATAD2A, PSEN2, GFM2, KCNK10, KHNYN, ZNF710, ZNF282, SPC24, SNAI1, A4GNT,
SKI, MIA3, SOS1, STX1B, MMP25, SRGAP2, ZNF641, PSORS1C2, SIKE1, PLA2G2F, WSCD2, SRI, VPS36, SUSD6, ARAP3, AMELY, SYBU, TAF7L, PATL1, PCED1A, CHD8, TOR3A, RHBDL3, ZIC2, FOXP3,
NUMB, FOXN4, DIDO1, HNF1A, LURAP1, CALHM6, PROKR1, ATF5, PHACTR3, TRAPPC6A, PHF8, KCTD2, KY, GPR33, DRC5, STRC, GFY, TATDN2, USP49, EFHB, AIG1, APEX2, MSR1, IFFO1, SPHK2,
CDK5R2, PLCH2, PSPC1, CCND1, INTS12, GAREM2, FBXL20, ADORA2B, INPP5B, ALOX5AP, SLC25A16, ARHGAP26, RAPGEF4, ENDOV, PLA2G4D, IGFALS, GIPC2, TIGD5, DNAJC12, NUDT11, PIEZO1, ACKR1, WNK2, IL2RB, PRAG1,
TEP1, CABP5, FANCG, XKR7, MAX, JRKL, SYT12, ACSBG1, FUNDC2, TBX4, SOWAHB, HERPUD2, TIPE2, SLC16A11, ASPH, AVEN, GLIPR1L2, ARL11, RPGRIP1, SMARCD1, PCDHGC3, MICALL1, ITFG2, PBX2, DNASE2B,
ATN1, YPEL2, MYADML2, ARHGAP33, FGF7, STK17B, ANO9, CREB3L4, RGS13, NBR1, PLEKHO2, PRKX, GPR160, CELSR1, ERC1, SNAI2, ZWILCH, PYCR1, VWA5B1, SMOX, MOCS3, MEGF11, POGK, PELP1, INPP5E,
ECE1, AKT2, PLAG1, TRIM29, SPTB, PEPD, INSM2, PARP6, COMMD7, INSIG2, CELF4, NOBOX, C19orf67, UNK, UBTF, CTDSP1, LGI4, PLCZ1, ODF2, APPL2, CRTC2, ZNF687, MTCH2, VPS33A, DUSP5,
E2F7, KIF13A, RAI2, NFIC, SH3TC2, CIB4, STXBP5L, MOCOS, RNF43, ATXN7L1, CBLN3, MED12, RGS3, HOXC13, HK2, MLLT6, HOXD1, THOC2, INSM1, SAP130, GOPC, GALR3, MEGF10, DVL2, CDC42EP4,
ITCH, XYLB, HECTD4, OR1N2, RPP25L, NPAS3, RIMS2, PRRG1, CRTC1, MAN2A2, STOM, NOL10, PEX10, SMG1, CALHM2, SEBOX, GID8, ZNF322, NUMA1, MYH14, INPP4A, RETREG3, TMEM154, SLC10A7, ARFGAP1,
ZNF583, TUSC2, SPATA31G1, LDB1, EEF1AKMT1, SPMIP3, TBL1X, SLC35C1, BMP2K, PAX6, SH3PXD2A, ST3GAL2, OR2T1, PFKFB4, SLC66A2, XAB2, PCP2, MPIG6B, VPS13B, PPDPF, EBF1, HBEGF, PLA2G5, FOXO3, ANXA6,
NT5M, PTPRM, CNKSR3, ARFRP1, LRCH1, MST1R, RAB4A, POLR3K, PNPLA3, C8orf76, TXNDC15, PIGS, CLEC16A, AMBRA1, CACFD1, PCBP4, SDF2L1, SHPRH, GATA5, TMC8, BHLHA9, FOXH1, SPATA3, GDPD1, SMARCD2,
SLC9A3, ANKRD52, TMC5, ZRANB1, CDK5RAP2, TBX10, SHPK, PTPRR, CA4, PAGR1, POU4F2, MPP7, LMX1A, SFXN5, EXPH5, THEM4, ATXN7, GRPEL2, TAF1C, PPM1B, RUBCN, GSKIP, ARHGEF37, RAB43, FXN,
CXXC5, GAL3ST3, STAP2, TAS2R14, PRDM16, MRGPRX4, CCDC33, SCN2B, RRP1B, ELOVL4, KIF13B, PAX1, UCMA, CNOT4, PPP6R1, ISX, FOSL1, TBCCD1, TAS1R1, WASF2, NAT8B, FOXA2, FOXN2, IK, RMND5A,
OPN3, PKP3, PTPN22, ROMO1, DUS3L, DPF3, CNPPD1, PAXBP1, GLI1, TEX2, RXYLT1, KCTD12, LGR4, RALY, DZIP3, KCNQ1, NRG2, HOXD12, EMC7, TNS3, ARHGAP5, ANKRD42, SYNDIG1, LMNB2, CPM,
LHPP, ADAM11, SRRT, FMOD, WIZ, PCDHGA5, GNG13, HK3, COTL1, PDP2, PPP6R2, POLE4, SLC7A8, MORC2, PI16, BANF1, IFTAP, GPR63, TIE1, AP1S3, TCF20, SPATA21, OTOG, PREX2, PRSS38,
TMEM41A, GSAP, TBC1D7, ADGRF2P, RIMS1, HOXD3, TNFRSF13B, ZDHHC14, ST8SIA2, MOB3C, WASF3, ZNF202, PCDHGB4, MPV17, PCDHGA8, PIGK, ZFP82, H1-0, WDR82, PLPP6, NYAP2, RSPH6A, DUSP10, SNRNP40, PTPRZ1,
HPCAL1, CNDP2, CHD7, CEP76, APOL2, PTCHD4, KITLG, AFF1, RDH11, PLEKHD1, SLC1A6, TMEM37, ZNF473, NEURL1, TEX13A, POU5F1, KRT76, C21orf91, CDK16, HIPK2, TMEM150B, IGF2BP2, HDAC8, CEP295NL, IMPDH1,
PCDHGA7, CNTF, NEUROD2, SLC20A2, SYNPO, GLIPR2, PCSK6, TMEM71, PCGF2, ZDHHC6, TIMP4, VAMP3, CNOT3, THEMIS, MYADM, HOPX, NOTCH1, ANKRD53, HHEX, ZHX3, RAB5B, TTLL5, ARAP1, POU2F1, SSH2,
GTF3C4, CBLB, SMC3, IL16, VASN, ETS1, NABP2, DGKD, FRS2, PITPNM1, IRF5, ST18, KLHL3, GPR149, SPATC1, SCNM1, FZD7, CHN2, CD6, KCNT1, PALM, PALS2, ALS2, VPS9D1, CRKL,
RMDN3, NCKAP5, LIN7A, DAP, CDC42EP1, CCNI, SNRK, PCDHGA2, KDM7A, MYORG, DIPK2A, FAM117A, FGD3, GDF10, SYNE1, GRID2, TXNDC8, MTSS1, KCNC1, TJP2, CEP72, GPR132, SH3GL1, TTLL4, TMEM145,
PLCB3, LEFTY2, SERPINB9, STAG1, TEX261, NUP107, ZMIZ1, RPTOR, MPP3, SAMD14, TMEM109, HDDC3, FREY1, RFX4, POU2AF2, PRPF38B, CUL3, FAM107B, NFE2, SOX14, PUM2, PTPN2, STRN3, HES3, PDE5A,
ACR, HOXB9, UBN2, THNSL2, CCDC92, SDR9C7, RFTN2, CLN6, CHST4, DELE1, GLDC, CKAP4, SLC4A4, C20orf173, CIMIP2B, ABLIM1, STAC, ARHGAP31, SCYL2, PRKG1, SHANK3, XRCC1, CADPS2, RUNX1T1, SLC22A4,
GPC6, THAP12, B3GALNT2, PREX1, LRRC52, GJA5, ERRFI1, PCDHAC2, FOXD3, ATP2A3, CDH22, KCNJ9, MCC, HEG1, GALNT13, CHERP, KIT, CARD6, SLC25A19, SRRM4, PAG1, LRIG1, TMEM120A, FNDC10, TSPAN11,
ATP6V0D2, DNM3, PCDHGB6, KCNIP4, CDKN1B, ETV1, ZNF865, CNR1, MUC6, NFIX, PRR23A, FAM107A, MUTYH, BRPF1, GRIN2C, NEUROD1, TRPC3, CCL13, AADACL4, SEPTIN3, TMEM52, PRSS57, HIPK1, AP1AR, GXYLT2,
SNRNP200, B3GNT5, CD248, HEATR5B, SIX2, BUD13, PSIP1, METRN, GABRA6, SLC7A10, RNF19B, NWD1, DIRAS2, GAPT, SPRY3, LHX1, MPEG1, CALB2, LGR6, TMEM108, GRIK2, TRIL, CAMKK2, SLC25A18, L3MBTL3,
RNASEH1, PSD2, UTS2R, PCDHGA1, CYTH3, RAB20, PTPN9, UBASH3B, SETD2, MPZL1, PTGIR, HNRNPLL, SH2B1, SLC41A3, HOXC5, TREML1, CDYL, CHRND, SOWAHD, STMN2, RTTN, NR1I2, COL18A1, BCAR1, CDCA5,
GPR142, ZNF445, SELENON, LRRTM3, HOXB8, SLC25A42, LRRFIP1, ADCK2, SPHKAP, ASIC1, HOMER3, TMEM229A, CLDN18, WIPI1, RNF181, CCDC93, DAO, BIRC2, HIF3A, NEB, ITGA6, BDKRB1, DGKZ, CHML, TKTL2,
TM6SF1, ZNF521, FOXP4, DOT1L, ICOS, CA5B, LCAT, SYNE2, NREP, LUZP2, NUP62, HMX2, VGLL3, PROK2, STK40, NCOA2, PIP5K1C, FNBP1, OAS3, ANK3, MEN1, RASSF3, PAPPA2, PPFIA1, CORO2B,
KPNA6, KCNA10, SGCG, RNF182, TOM1L1, REN, SPAG5, CASQ2, G6PD, LIN28A, MMP24, ZNF428, CA7, COX17, FOXF2, BRD10, ENPP1, ZFP36L1, PIK3R3, RELN, FSD2, RTEL1, CCPG1, SMIM24, TBC1D22B,
ELL2, RAB5C, TSNAXIP1, CATSPER1, OPRD1, C9orf78, CBX6, GPR180, RAPGEFL1, HSPA12B, MRPL55, RO60, NTN1, NDUFB7, BOC, LOC100507656, HEYL, LARGE2, ANKRD40, HNRNPM, EDNRB, RPRD1B, CHMP6, TAFA3, EVA1C,
PPM1D, TSPAN15, FAR2, NPEPL1, DERL1, PEX13, DGKK, BYSL, KDM5C, ADAMTSL1, ZNF775, FGF1, PDCL, TMEM86A, CXCR1, IFNGR2, ARHGAP20, WDR36, CERCAM, LXN, ATP4B, FOXK2, BTG1, RICTOR, CWF19L2,
FAM78B, RAB5IF, MRPS25, SAMD7, C6orf136, CCDC68, BTBD3, TBCD, SH3GL2, TMEM230, PAQR6, OR51B6, MTCL1, EFNB1, DEGS1, PHACTR4, KMT2C, TRIOBP, RAB3D, ZC3H10, TSACC, GNAQ, CBLN1, IER3, APH1B,
CD70, ASB2, ACOT2, RASA3, CYP2C8, ROR2, HTRA1, ZNF598, PPARD, BNIP5, CERK, PLEKHG6, MGA, TOLLIP, GSTM5, RHOD, MRPL49, USP24, PHC2, CYTL1, RAD21, PLA2G4E, TRIM3, KLF5, SLC10A3,
UNC13D, OTUD7B, HTR1B, CDC42BPA, KCNA6, TMEM47, CCDC137, ITPRIPL2, BMF, ZIC1, ADAMTS4, ZNF648, PTAR1, GPR15, COA4, LPAR2, TET3, ARHGEF17, RPS6KB2, KNDC1, CACTIN, SOX30, GRM4, TXLNB, TMEM45A,
SELENBP1, TGIF2, SH2D4B, SESTD1, IWS1, CDIN1, HBP1, SHMT2, CCNK, ARK2N, CRX, MEPE, NMNAT1, MYBPC1, PTGIS, MRPL9, KANK2, SLC6A1, YKT6, ICMT, CCNT2, CNNM4, SLCO5A1, CD2, CAND2,
H4C16, LEMD2, TMEM225, ST6GALNAC4, SERINC2, DHRS7B, XKR8, TTLL3, ZHX2, ABRAXAS1, BRMS1, ROBO3, SIAH1, KLF4, DARS2, CRHR1, CNTFR, ZER1, RAB10, SFTPA1, KIRREL3, ARHGEF26, UPK1A, KHSRP, SLC35D4,
CXCL14, HAUS5, KRT27, CALU, NIPAL4, ADPRHL1, JSRP1, C15orf61, ZNF32, UBXN2B, ZNF146, CEP126, HPS4, TBKBP1, HIF1A, CD200R1L, PCGF1, SACK1A, C12orf42, STK11, GNAO1, CLCA4, SYVN1, FURIN, ZDHHC1,
BLK, CTHRC1, SRL, SMC1B, RGS8, RIMS3, TFIP11, AP2A1, HUNK, PDE9A, IAPP, SLC12A3, DNASE1, CREG1, COL7A1, ST8SIA6, TCP11L2, IL25, IFI16, KRT24, CPSF4L, LFNG, CSE1L, NAA30, TXNDC2,
SLC22A15, KBTBD2, PDHX, TSPAN31, CYP4F12, MDGA2, MRPL17, DENND4C, GDF2, COL27A1, WDR76, SVEP1, MON1B, FRMD4A, SH2D6, ABCG1, OXNAD1, DVL3, GDF6, STK10, AIFM3, XCR1, SLC13A4, P3H1, HR,
ZC3H18, PCDHGB2, CASR, FAM234A, PAX2, ZNF12, CRYGN, MEF2D, RNF157, KCNIP1, TMEM89, SLC1A3, YIPF3, TNFSF12, SLC12A4, ZBTB22, YIF1B, ZFAND4, CCDC9, FNIP2, BRD2, RHOU, PIWIL4, PPP1R17, SAMD8,
PC, IRF2BP1, SHISA2, DCAF4, DNALI1, KRT35, ZBTB44, MEX3A, EXOC6B, RNH1, P2RY13, TP53I11, RAF1, EXOC3L2, PRM3, SPSB1, DEF6, NXT2, TLNRD1, S100A8, ADGRG7, SNED1, CNBP, STK32B, TST,
SVIL, TUBGCP4, AUTS2, SCN11A, TMEM243, PLA2G7, HEY1, OAS2, BAG4, UNC119B, INHA, PIK3CA, TMEM42, TBX3, CILK1, TESC, DMRTB1, IZUMO1R, LIMD1, TOB2, KCNK4, CIZ1, MNT, TCF4, PHF3,
CCDC169, DPY19L3, HCFC1R1, OLR1, PASK, FMO4, CFL1, TMEM100, ZFPM2, GPAM, ARAP2, AGFG2, PCDHGB1, ASGR1, FUT1, ARHGAP21, ROBO4, SLC25A46, TLX3, MYO9B, SFXN4, ZFAND5, MBLAC2, AGBL5, CORIN,
RCVRN, MFAP3L, ZNF652, EPHA2, GOLGA1, FKRP, LY6D, DTD2, RBM39, LYAR, USP10, LAPTM4B, SLC2A8, EN2, TOMM40L, SMG7, FADD, SLC35D1, SEC61A1, GALE, FSTL4, GPR37L1, GNA13, LY6G6C, EBNA1BP2,
POP4, ITGB1BP1, RBBP4, C6orf141, RYK, VIM, PHF5A, FIZ1, NLRP10, INTS11, A2M, MRTFB, SAMD4B, CRABP2, C1orf21, CCDC166, JUP, MS4A13, METAP2, PSCA, SMC6, KIAA0513, MED20, MYO10, RPH3AL,
SAPCD2, TRIR, CITED2, B9D2, CPEB1, UEVLD, ATP2B3, SLC6A6, GOLPH3, NOTUM, MRGPRF, DIPK1B, EEPD1, PAN2, UMODL1, THSD7A, PLEKHO1, SMARCC2, INTU, CNTN6, NXPH3, HSD11B1, MSANTD1, SYCE3, MLPH,
CBLL1, CDH26, MSN, PAX3, TRIB1, C8A, ATF7IP, TMA7, JPH4, ATP1B2, ZNF777, SHISA6, GPD1, DPP6, EYA3, ZPLD1, NFKBIB, EMC10, GABPB2, BCL6, TARM1, GARIN5B, FUT4, PADI3, CRIPT,
SH3BP1, SOBP, STRIP2, MLEC, MAP7D1, EPS8L3, COX6B2, VSIG4, CUEDC1, MIF, LRP8, TMEM63C, TAX1BP3, TIMM17B, ALPK2, RORA, RBM22, TREM1, USP28, GSPT1, RBM15, DCTN5, PRDM10, SPOUT1, GATA4,
PGGT1B, RBMS1, EPN3, HES2, ADCY4, ATP13A4, RAMP2, CLDND1, LINGO3, PTAFR, TSPAN9, PLEKHG5, CXCR3, LCN12, OSBPL2, MYCT1, SLC25A40, TMBIM4, PHLDB1, ZC3H4, CADM3, NFE2L3, ANAPC11, WNK4, IRX6,
THRAP3, MFSD11, BBS10, PCYOX1L, PCDHGB7, DCK, RPSA, GM2A, HHIPL1, COL5A1, ARHGEF19, CAMTA2, DRG2, ZCCHC3, GFOD1, PPP1R14B, TRIM54, PJVK, ASTN2, TMEM135, RBM5, CARD19, LRRC2, PARP1, ADAMTS3,
JAGN1, CHRNG, PCDHGA9, CASP7, MS4A1, NEK2, LRWD1, TYSND1, ELOVL2, NAT8, CTSG, RTL4, MCM6, CDK1, P2RX4, MDK, DYNLT1, INIP, USP43, TMEM8B, BORCS6, SPECC1, MYBL1, USPL1, TPK1,
SCNN1B, RPH3A, DTNA, POLA2, NAGLU, DKK4, EXOC7, GRIA4, GLMN, TSLIG3A, CCR8, PRSS33, LYRM1, UPK2, PHF21A, MSH5, CHD2, SUN1, C1QTNF12, ASCC1, C10orf71, ARID4B, WNT7A, KYAT1, FAM181B,
BKGD, GJD4, INTS6, HEY2, NRTN, TMEM201, HCN4, MSI1, ART1, MINDY2, DAB1, LPO, DTX1, DPT, LHFPL1, BFAR, SLC35G1, HIC1, GDF7, PKHD1L1, ADISSP, DOCK5, CIPC, SPTBN1, SIL1,
SDC3, LHX5, ITGA3, PPM1J, TAS1R2, SPAM1, LDLRAD3, C2orf68, LOC390937, C3orf18, MERTK, CTBP2, CNNM1, KDM6A, ZBTB14, QRFP, CCDC28B, SIRPA, TERT, KCNN3, RASA4, TKTL1, OXGR1, PLA2G2D, FOXK1,
PLXNB2, RSPH14, FYB1, SLC30A2, HEATR5A, ANKLE2, IL12B, PLCB4, DHX33, URB2, RAD9A, INPP1, TMEM59L, NAALAD2, IL13, LRRC58, RNF185, PRUNE2, ADAMTS7, INHBB, MEAF6, GIPR, HIPK4, SLX4IP, RBMX,
TDP1, KBTBD11, SLC29A2, NPPC, ZNF346, DOCK9, MAZ, GKN2, RYR1, MAST3, PTPN13, RHOJ, BRIP1, PPP1R16B, CIC, DHTKD1, ZC3H12B, SPATA46, TDO2, WRAP53, KCTD17, PRCC, DHRS4, SLC52A2, LATS1,
PHKG1, ATL2, TRMO, TRAF3IP3, DNAJC3, CSDC2, TSPAN8, AMN, CCDC63, AGMAT, SRSF11, MRPL53, SUMO2, SHC4, ZNF280B, COMMD2, BMS1, XKR5, SON, PLEKHA4, OR4K2, GTPBP10, TCAP, OAZ3, PER2,
SPACA9, KLK5, UNC5C, SYTL3, SLCO4A1, FAAP100, SLC25A17, RAB11FIP4, ABCD3, GRM2, INPP5A, JARID2, MOB4, PLTP, PHACTR2, PHTF2, SOX21, HS3ST1, LATS2, HIVEP2, MAP3K12, DIXDC1, LKAAEAR1, MPV17L2, NMNAT2,
TCERG1, SUOX, IPO5, ID2, PTPRA, SNX24, VARS2, ZNF790, WFDC1, SNX2, RAD17, DDX19A, GSTM2, KLHL31, EML5, INCENP, DYM, ACER2, FRRS1L, UBE2L3, HERC3, HSF1, NEUROG2, KLHL41, PCDHB14,
C2CD4C, PRR9, HOXB1, TAB1, NCK1, URM1, GIMAP4, PRAM1, ACBD6, METTL5, FAF2, SERTAD2, CHRNA1, MTG2, PGBD5, TRIP6, SCMH1, FOS, CNIH4, GRID2IP, RAB34, PSPN, LMX1B, PTRH1, PIK3R6,
ZDHHC18, UBR7, SNX17, MAST4, CCDC171, ORAI3, ATP13A3, GSTK1, RBM8A, KCNK13, TBC1D8, SAMD3, MUC20, SDHAF3, ARRB1, DCLK2, CASP9, MYPOP, RCAN3, NTM
